Transcription factor: ZNF511 (zinc finger protein 511)
Organism: Homo sapiens
Source: ChEA3 tissue library, liver
Content: genes co-expressed with the factor in samples of this tissue

Co-expressed genes (300):
SELENOH, TRMT112, MRPL16, NAA20, NDUFS3, MRPL11, FBXL15, CUEDC2, MCAT, MRPL27, MRPL23, MRPL40, TMEM14B, NDUFB11, OXLD1, MRPL43, NXT1, IMP3, TMEM160, PHF5A, NOSIP, GADD45GIP1, RPS19BP1, TIMM29, POLR3K,
TMED1, SNRNP25, SSBP1, EMC6, NCBP2AS2, DRG2, UXT, TRAPPC6A, RPP21, HIGD2A, TIMM13, MRPL14, MRPL48, SDHAF1, METTL26, UQCC3, ARPIN-AP3S2, MRPL28, POP7, TMEM179B, MRPS18A, SMUG1, MRPL20, COX5A, PFDN5,
ELOF1, ANAPC11, SNU13, ETHE1, ATP5MJ, PYM1, CLPP, ZNF524, ATP5F1D, AURKAIP1, MRPL51, MRPS26, DPY30, FMC1, PSMB6, MRPL21, RNASEH2C, CCDC12, SNRPG, LSM2, MRPS7, POLR2I, ZNF511-PRAP1, GEMIN7, CISD3,
MRPL57, RPUSD3, BUD31, SCO2, POLR2H, PDCD2L, SCAND1, COA4, DNAJC30, COX5B, ABHD14A, MICOS13, WDR18, MRPL22, MRPL34, HSPBP1, TMEM11, APRT, POLR2J, NDUFA3, PET117, HDDC3, RPL5P12, ZMAT5, COA3,
COPRS, CINP, HPRT1, TOMM5, WDR83OS, IDH3B, DMAC1, MRPS34, TXN2, TXNDC17, RPL5P5, PDCD5, CHID1, NDUFA12, USE1, APOO, BLOC1S1, TMEM14C, JAGN1, MRPS24, EMC4, CIAO2B, RPL5P10, MRPS17, SURF1,
CHCHD1, SLC61A1, GNG5, COA8, TRAPPC5, MRPL58, MECR, SLC25A5P3, YIF1A, SLC25A5, SNRPC, RPL26L1, ZNRD2, RASSF7, NDUFC1, ALKBH7, TOMM22, OCEL1, SLC25A5P2, NDUFB8, SS18L2, RPP25L, PGAP2, GUK1, ISCA2,
MRPL54, AC002398.9, POLR2F, NAA10, MIEN1, TSEN34, AP2S1, LAMTOR4, METTL5, RPS2P55, RPL36AL, UQCR11, TIMMDC1, UQCRFS1, PSENEN, TIMM10, ALKBH4, CHCHD2, NDUFS8, ARL16, CIB1, NUDT8, RPL5P34, RPL5P6, NDUFB2,
HINT2, PIN1, SIGIRR, SDHAF3, ZDHHC6, ZDHHC12, ELOB, NDUFA7, BAD, CHMP2A, NDUFA8, CYB561D2, LSM10, COMMD3, PSMD13, NME3, PRADC1, NHP2, NT5C, CCDC85B, NUDT16L1, MED19, RNF7, BANF1, SIVA1,
BACC1, POLE4, PSMB1, RUVBL2, GTF2H5, SMIM30, NDUFA11, MRPS33, EXOSC1, ITPA, STEEP1, SLIRP, SARNP, MRPL55, PSMA7, KRT10, POMP, TIMM23, TEDC1, BUD23, MRPS11, PTRHD1, MSRB2, RP9, ATP5PO,
SPR, RNH1, COX6B1, NDUFAB1, DTYMK, MEA1, ATP5MC2, MPG, CNPY2, PRELID1, PDZD11, METTL23, NDUFB6, UQCC2, NAA38, SLC25A11, MRM3, MICOS10, ORMDL2, LIN7B, AIMP2, GALE, PLGRKT, CKLF, ATP5MC3,
EIF3K, ROMO1, POP4, TIMM8B, FAM174C, TMEM208, PPA2, NDUFA13, TMEM147, COX14, UBL7, TBCB, PSMC4, LSM4, TECR, RNF113A, C19orf53, RPLP1P6, UQCR10, SLC35A1, AKR7A2, HAUS7, POLR2K, SURF2, PEX7,
SRP14, LSM3, ARL6IP4, MRPL13, HRAS, PSMG3, NICOL1, ANTKMT, PHPT1, MZT2A, UQCC4, TMEM223, SF3B6, RPL3P5, SSNA1, C1QBP, C1orf50, NDUFB4, CTD-2021K4.1, UQCC5, ATP5IF1, MED10, CMTM7, COX17, IMP4
